Organism: Homo sapiens
Source: KEA3, HIPPIE library
Content: binding partners from HIPPIE

Interacting proteins (25):
TRIP6, HIF1AN, SIK1, SMAD2, YWHAB, PRKACA, PPP3CC, SMAD3, TAB2, ELAVL1, EGLN3, MAP3K7, OCIAD2, SFN, YWHAZ, MAPT, CRTC2, TRIM25, PPP3CA, YWHAH, TRAF1, HDAC5, PRKAA1, YWHAQ, NUP98

Kinase: SIK3 (SIK family kinase 3)
